Organism: Drosophila melanogaster
Source: Alliance of Genome Resources curated wild-type expression

Genes expressed here (3):
- Dh31 (Diuretic hormone 31): (adult stage, immunohistochemistry) PMID:25455031
- gce (germ cell-expressed bHLH-PAS): (adult stage, in situ reporter) PMID:28522854
- dnc (dunce): (adult stage, in situ reporter) PMID:28076795

Structure: ellipsoid body inner posterior domain
Inner concentric subdivision of the posterior part of the ellipsoid body. It contains the arborization of R1 ring neurons, which mark the boundary between the inner and outer posterior domains (Omoto et al., 2018).
Identifier: FBbt:00007555
Synonyms: EBip; posterior inner ring of EB
Parent terms: is a ellipsoid body layer
